Set: Abnormal Cns Myelination
Species: Homo sapiens
Database: Harmonizome dataset DisGeNET Gene-Disease Associations
Description: An abnormality of myelination of nerves in the central nervous system. (Human Phenotype Ontology, HP_0011400)
Link: https://www.disgenet.org/browser/0/1/0/C4021152
Set type: disease
Association: gene-disease associations curated from genetic association studies
Measurement: genetic association by data aggregation from genome-wide association and other genetic association studies

Genes (9):
- ACTL6B (actin like 6B)
- ERCC3 (ERCC excision repair 3, TFIIH core complex helicase subunit)
- FOXG1 (forkhead box G1)
- GAA (alpha glucosidase)
- GPT2 (glutamic--pyruvic transaminase 2)
- IDUA (alpha-L-iduronidase)
- KIDINS220 (kinase D interacting substrate 220)
- SHPK (sedoheptulokinase)
- UNC80 (unc-80 subunit of NALCN channel complex)
